microRNA set: LRPPRC
Species: Homo sapiens
Database: miEAA, NPInter mature

microRNAs (9):
- hsa-miR-1252-5p
- hsa-miR-1276
- hsa-miR-2278
- hsa-miR-3143
- hsa-miR-4271
- hsa-miR-543
- hsa-miR-548n
- hsa-miR-877-3p
- hsa-miR-922
